GO term: negative regulation of cell growth
Species: Sus scrofa
Database: Gene Ontology annotations
Description: Any process that stops, prevents, or reduces the frequency, rate, extent or direction of cell growth.
Identifier: GO:0030308
Synonyms: down regulation of cell growth; down-regulation of cell growth; downregulation of cell growth
Parent terms: is a regulation of cell growth; is a negative regulation of growth; is a negative regulation of cellular process
Regulates: negatively regulates cell growth
Child terms with annotated genes: negative regulation of axon extension (7); negative regulation of collateral sprouting (3); negative regulation of cell growth involved in contact inhibition (2); negative regulation of cell growth involved in cardiac muscle cell development (1)
Aspect: biological process
Evidence codes: IBA biological aspect of ancestor; IEA electronic annotation; ISS sequence or structural similarity

Genes annotated directly (10):
- CGRRF1 (cell growth regulator with ring finger domain 1): involved in, IBA
- GJA1 (gap junction protein alpha 1): involved in, IEA; ISS
- HYAL1 (hyaluronidase 1): involved in, IEA; ISS
- MT3 (metallothionein 3): involved in, ISS
- NME6 (NME/NM23 nucleoside diphosphate kinase 6): involved in, IBA; IEA
- OSGIN1 (oxidative stress induced growth inhibitor 1): involved in, IBA; IEA
- OSGIN2 (oxidative stress induced growth inhibitor family member 2): involved in, IBA
- TGFB2 (transforming growth factor beta 2): involved in, ISS
- TP53 (tumor protein p53): involved in, ISS
- WT1 (WT1 transcription factor): involved in, IEA; ISS

Genes annotated directly: involved in, IEA (53):
- ACVR1B (activin A receptor type 1B)
- ADAM15 (ADAM metallopeptidase domain 15)
- BMP10 (bone morphogenetic protein 10)
- BRCA1 (BRCA1 DNA repair associated)
- CCAR2 (cell cycle and apoptosis regulator 2)
- CCDC85B (coiled-coil domain containing 85B)
- CCN3 (cellular communication network factor 3)
- CDKN1A (cyclin dependent kinase inhibitor 1A)
- CDKN2A (cyclin dependent kinase inhibitor 2A)
- CDKN2AIP (CDKN2A interacting protein)
- CDKN2C (cyclin dependent kinase inhibitor 2C)
- CDKN2D (cyclin dependent kinase inhibitor 2D)
- DACT3 (dishevelled binding antagonist of beta catenin 3)
- DCBLD2 (discoidin, CUB and LCCL domain containing 2)
- DCSTAMP (dendrocyte expressed seven transmembrane protein)
- DCUN1D3 (defective in cullin neddylation 1 domain containing 3)
- DDX3X (DEAD-box helicase 3 X-linked)
- ENPP1 (ectonucleotide pyrophosphatase/phosphodiesterase 1)
- FRZB (frizzled related protein)
- GAS1 (growth arrest specific 1)
- GDF2 (growth differentiation factor 2)
- GNG4 (G protein subunit gamma 4)
- HNF4A (hepatocyte nuclear factor 4 alpha)
- HRG (histidine rich glycoprotein)
- HYAL2 (hyaluronidase 2)
- IP6K2 (inositol hexakisphosphate kinase 2)
- MEG3 (maternally expressed 3)
- METTL1 (methyltransferase 1, tRNA methylguanosine)
- MINAR1 (membrane integral NOTCH2 associated receptor 1)
- MSX1 (msh homeobox 1)
- PHB1 (prohibitin 1)
- PML (PML nuclear body scaffold)
- PPP1R9B (protein phosphatase 1 regulatory subunit 9B)
- PPT1 (palmitoyl-protein thioesterase 1)
- PTPRJ (protein tyrosine phosphatase receptor type J)
- RB1 (RB transcriptional corepressor 1)
- RBBP7 (RB binding protein 7, chromatin remodeling factor)
- RERG (RAS like estrogen regulated growth inhibitor)
- RTN4 (reticulon 4)
- SESN1 (sestrin 1)
- SESN2 (sestrin 2)
- SFRP1 (secreted frizzled related protein 1)
- SFRP2 (secreted frizzled related protein 2)
- SH3BP4 (SH3 domain binding protein 4)
- SLIT2 (slit guidance ligand 2)
- SLIT3 (slit guidance ligand 3)
- SMAD4 (SMAD family member 4)
- SMARCA4 (SWI/SNF related, matrix associated, actin dependent regulator of chromatin, subfamily a, member 4)
- SOX17 (SRY-box transcription factor 17)
- SPHK2 (sphingosine kinase 2)
- ST7L (suppression of tumorigenicity 7 like)
- STK11 (serine/threonine kinase 11)
- TSPYL2 (TSPY like 2)

Genes annotated directly: involved in, ISS; IEA (4):
- FBP1 (fructose-bisphosphatase 1)
- INHBA (inhibin subunit beta A)
- RACK1 (receptor for activated C kinase 1)
- TGFB1 (transforming growth factor beta 1)

Complexes and other annotated entities (18):
- lncRNA (ENSSSCG00000051274.2): involved in, IEA
- lncRNA (ENSSSCG00045015897.1): involved in, IEA
- lncRNA (ENSSSCG00065055889.1): involved in, IEA
- lncRNA (ENSSSCG00055005481.1): involved in, IEA
- lncRNA (ENSSSCG00060017695.1): involved in, IEA
- sRNA (ENSSSCG00070010471.1): involved in, IEA
- lncRNA (ENSSSCG00050029658.1, ENSSSCG00060017795.1): involved in, IEA
- lncRNA (ENSSSCG00065055835.1): involved in, IEA
- lncRNA (ENSSSCG00000045052.1): involved in, IEA
- lncRNA (ENSSSCG00030002957.1): involved in, IEA
- lncRNA (ENSSSCG00005006557.1): involved in, IEA
- lncRNA (ENSSSCG00050029555.1): involved in, IEA
- lncRNA (ENSSSCG00035042364.1, ENSSSCG00055005525.1): involved in, IEA
- lncRNA (ENSSSCG00035042307.1): involved in, IEA
- lncRNA (ENSSSCG00045015838.1): involved in, IEA
- lncRNA (ENSSSCG00050029555.1, ENSSSCG00060017695.1): involved in, IEA
- lncRNA (ENSSSCG00030003002.1): involved in, IEA
- lncRNA (ENSSSCG00005006442.1): involved in, IEA

Further genes annotated to more specific terms (11):
- CDKL3 (cyclin dependent kinase like 3)
- DIP2B (disco interacting protein 2 homolog B)
- EPHA7 (EPH receptor A7)
- GSK3A (glycogen synthase kinase 3 alpha)
- LATS2 (large tumor suppressor kinase 2)
- MAP2 (microtubule associated protein 2)
- RTN4R (reticulon 4 receptor)
- SEMA3G (semaphorin 3G)
- STK3 (serine/threonine kinase 3)
- ULK1 (unc-51 like autophagy activating kinase 1)
- ULK2 (unc-51 like autophagy activating kinase 2)
